Organism: Homo sapiens
Source: Enrichr library Rummagene signatures
Set type: gene sets mined from supplementary tables of open-access papers
Resource: https://rummagene.com/

Labelled up (386):
ARL4A, DRAM1, ASAP1, EXOSC4, SLC26A8, GRN, PLSCR1, GLA, LHFPL2, CEACAM1, PGD, LPCAT2, PLBD1, PRKACA, HIP1, TSHZ3, LCN2, MMP8, LILRA6, PPM1N, ACVR1B, PNPLA1, GCLM, GLIPR2, MGST1,
AQP9, SLPI, LRRN1, MCEMP1, IL1RN, C3AR1, DAAM2, HK3, KLF7, MSRB1, S100A9, GAS7, WSB1, H2BC5, S100A6, ANKRD22, TMEM120A, DNAJC5, NQO2, VNN1, MBOAT2, CTSA, BATF, PFKFB4, LMNB1,
CEACAM4, PPM1M, ALOX5AP, IL17RA, KIAA0930, GPR84, BST1, CLEC4D, ZNF438, SRA1, DNASE1L1, ARL8A, SEMA4A, FLOT1, STK3, DOK3, PFKFB2, HCK, GNG5, SLC22A4, LILRA2, LIMK2, PSG9, ALOX5, OSCAR,
TMUB2, GLT1D1, TIMP1, GRB10, ENTPD7, JUNB, JMJD6, CNIH4, SERPINB8, CDC42EP3, SH3GLB1, FHIP1B, NDST2, EIF4G3, GAPDH, SRPK1, IFNGR1, NFIL3, CDKN2D, ADGRG3, TMEM165, HP, RAB31, UGCG, RTN3,
POR, CEACAM5, HGF, ST3GAL2, HDAC4, ATP11A, FGD4, CTSD, H3C14, TLR2, PSG8, GADD45A, UBAP1, ATXN1, LILRB1, OLAH, RASGRP4, PLEKHO2, MCTP2, IRAK3, TXN, SERPINB1, SLC2A14, PSG4, MTMR3,
CKAP4, RAB27A, BLOC1S1, VPS9D1, UPP1, LATS2, RHOG, PPP1R3B, STAT3, PIK3CB, FGR, RALGAPA2, HK2, PIM3, CYP1B1, ACSL1, CARD6, NSUN7, IL18R1, LIN7A, PGLYRP1, H3C13, ARG1, SIRPD, FTL,
MS4A4A, LILRA1, PGS1, MTX1, RBM47, CLEC5A, STXBP2, MFN2, PFKFB3, DYSF, PRKCD, LILRB2, RAB20, CD82, SLC2A3, TRIM25, RAB32, MARCKS, CEACAM3, SIGLEC14, ATP11B, BASP1, CYB5R1, GPR160, OSM,
MAP1LC3B, GRINA, CEBPA, IFITM3, B4GALT5, F5, SOCS3, ST6GALNAC3, KREMEN1, MS4A4E, IL10RB, RALB, ZDHHC19, FAM53C, PYGL, LTB4R, TSPO, PLOD1, STOM, SLC11A1, SLC36A1, IMPDH1, FKBP9, LTF, ITGAM,
PSG1, RAB3D, CKLF, ROPN1L, CSF2RA, WIPI1, ARRB2, SORT1, NARF, FAR2, LDLR, CPD, ATP6V1C1, OLFM4, FAM110B, KCNE1, CYSTM1, LILRB5, KIF1B, MAP3K20, PSG7, SPTLC2, TBC1D2, LILRA4, FES,
CD177, CAPG, H2AC7, HPR, KMT5A, FLVCR2, ASPH, MYL6, CEACAM6, RETN, GNS, PELO, RAB13, PADI2, H2BC13, PLP2, CD59, CCPG1, DDAH2, ARL11, AGTRAP, FCER1G, PADI4, MGAM, B3GNT5,
DACH1, TIMP2, SCPEP1, JDP2, PLD1, MAPK14, ADAM9, CORO2A, METTL9, LILRA5, CEBPB, PPP1R3D, MAP1LC3B2, ATP6V0D1, FKBP5, H1-2, CD63, CR1L, SPI1, JAK3, TLR5, ACSS2, DGAT2, CST7, FLOT2,
CMTM4, NIBAN1, ANXA3, COLGALT1, CFLAR, PSTPIP2, IFITM2, IL18RAP, SAMSN1, CAMKK2, GYG1, FAM20A, BORCS8, UBTD1, G0S2, CA4, MCTP1, PLIN3, S100A11, PSG3, CEBPD, ATF7, MANSC1, QSOX1, IL1R2,
CCR1, OPLAH, LRRFIP2, BMX, YIPF1, SYN2, TOM1, PSG6, ZDHHC3, FPR1, GRAMD1A, BCL2A1, P2RX1, RAB10, LRG1, EMILIN2, BCL6, NFE2, NAIP, NCF4, SNX3, DHRS13, IGSF6, CDA, MKNK1,
SQOR, GNA15, GSR, SIGLEC5, TLR8, RNASE3, C1RL, ETS2, DCTN2, APH1B, C5AR1, IL10, ATP9A, SERPINA1, H3C15, TFE3, GNG5B, ACTR1A, MTF1, SIPA1L2, BRI3, RRAGD, GALNT14, SLC40A1, MMP9,
PROK2, DUSP3, RAB7A, LMO2, SIRPA, UBE2F, LILRA3, SULT1B1, CEACAM21, RNASE2, CR1, SHKBP1, FOSL2, LDHA, TOR1A, HEBP2, AGFG1, ANO10, CD55, RBPJ, EXOC6, WDFY3, ADM, SLA, MAFG,
CPEB4, ALPL, SSH1, NLRC4, PDLIM7, USB1, TRIB1, CEACAM7, MAP2K6, TDRD9, ACER3

Set: PMC8772133-12879 2022 7056 MOESM3 ESM.xlsx-Up-Unnamed 1
Study: PMC8772133
